GLI1 (GLI family zinc finger 1)
Homo sapiens, ChEA3 tissue library, adipose

Content: genes co-expressed with the factor in samples of this tissue

Co-expressed genes (300):
PRRT1, FBN3, LINGO1, ATAT1, ADGRB1, PAQR6, SYT3, SLC26A10P, COL11A2, SP7, DNM1P34, MYOZ3, FOXO6, WNT9A, HCN4, FOXI2, FOXS1, ODAD3, PSD2, TBX6, PADI1, CCER2, CARMIL3, JPH4, DLX4,
CGB7, ST8SIA2, SLC17A7, FOXP3, USB1, LLNLR-304A6.2, EPHA8, PROCA1, FIZ1, APOC2, TTC9B, DNM1P31, GRM2, SLC22A8, KCNC3, U82695.5, PRR36, IGFN1, KCNH4, KRT9, PTMS, KLK14, RP11-483E23.2, KLK4, SPACA6,
LRCH4, OPTC, KRTAP10-10, STING1, LCN12, GOLGA6L2, GOLGA8G, MUC3A, PLK5, NR2F2, CACNB1, CARMIL2, SAMD10, KCND1, ATF6B, RP11-989E6.11, CACNA1F, CYB5R3, KLK15, AC069513.1, SDK2, FGF22, ZAN, RP11-1023L17.2, PNMA5,
LMTK3, GNG13, GRM4, AC114783.1, AC026369.1, TMEM132E, PLA2G2F, ENTPD2, GPR179, MUC12, CYB561A3, KNCN, ZFHX2, MARCHF9, PRR30, ACTN4, SCRT1, CPNE6, MUC4, TMUB2, PNCK, CHRNA4, MUC2, TMPRSS6, KEL,
SCRT2, HTR3C, MUC6, ZDHHC22, KCNJ9, OTOG, GOLGA6D, NCAN, LTBP3, CRMP1, EMX1, GFY, RP11-24M17.5, SCAMP2, U82671.8, POM121L6P, MPIG6B, REXO1L6P, WFIKKN1, DKKL1, ALG3P1, OPN1MW, ATP6V0CP1, GGT3P, SRPK3,
HTR6, AC009299.4, C19orf84, SPATA31B1P, CUEDC1, ELAVL1, SLC23A1, PAX2, KCNC1, MFRP, RP11-98J23.1, PLCD3, SLC6A7, AC005077.14, DVL3, RP11-404K5.2, INHBC, RSPO4, MAPK4, DDX11L16, PROB1, PPT2, GNB3, LAG3, PALM3,
RP11-794P6.2, SLC28A1, STYXL2, KLHL40, SPMAP2, CAPNS1, LL0XNC01-16G2.1, GSX1, KRTAP10-11, DBF4B, GGT1, FOXN1, CYP2F1, DISP3, RP11-823P9.3, SPATA31A1, LHFPL4, KRT42P, FGD5P1, PEAR1, BGN, BCRP3, CT476828.21, CT476828.5, CROCC2,
USP17L23, TMEM91, RTP5, AC079355.1, MUC17, GDI1, B4GALNT1, ABC13-47488600E17.1, PIAS3, ICAM5, EHD2, RP3-407E4.3, SLC16A2, NECAB2, ESPN, DPAGT1, NAT16, ACTL6B, FGF21, GOLGA6L17P, SOHLH1, FRZB, NPBWR2, USP17L11, ISLR2,
CFAP99, KCNT1, RP11-432M8.5, C10orf71, GAL3ST3, C3P1, ASIC4, TULP1, XXBAC-BPG248L24.12, PRDM16, EPS8L3, KLK3, ZDHHC14, RP11-295K3.1, FAM131C, SLC47A2, SP2, DNAJB8, COL2A1, CSNK1D, COL8A2, KIAA0319, PRSS35, POM121L3P, PKIB,
KCNAB3, RNF208, RAD9A, CEACAM19, LMX1B, CCDC92, GOLGA6L7, CRH, RELA, GOLGA6L1, TUBB4A, OTX1, SSBP3, ZNF213, ZNF575, KLHL35, PSMB11, HOXB1, FSTL3, KLK2, AMHR2, ERVW-2, C16orf96, GABRQ, C2CD2L,
GRID2IP, RAB11B, ODAD1, SAXO5, RP11-114H24.2, PIGS, PIANP, TMEM108, RP11-104H15.12, TMEM138, KDELR1, SLITRK6, ACTL11P, ARF1, TMEM184B, LBX1, CYP2A7P1, CAPN13, SPATA31E3P, GLIS2, FAM178B, PRSS45P, CACNA1B, VANGL2, CAMTA2,
MMP23A, TMEM235, CICP11, RP11-240B13.2, RAB7A, ZNF692, FOXB1, FAM180B, GAB4, VAX1, CADM4, FAM90A27P, CYP2A13, AVPR1B, CTSA, GPR55, HRH3, ST6GAL2, PCDHA11, ZIC3, SEPTIN5, MAGIX, WRAP73, GPR173, GPC2
